excitatory extracellular ligand-gated monoatomic ion channel activity
Bos taurus, Gene Ontology annotations

Enables the transmembrane transfer of an ion by a channel that opens when a specific extracellular ligand has been bound by the channel complex or one of its constituent parts, where channel opening contributes to an increase in membrane potential.

Identifier: GO:0005231
Parent terms: is a extracellular ligand-gated monoatomic ion channel activity
Child terms with annotated genes: extracellularly ATP-gated monoatomic cation channel activity (7); extracellularly glutamate-gated ion channel activity (1); extracellularly glycine-gated ion channel activity (4); acetylcholine-gated monoatomic cation-selective channel activity (17)
Aspect: molecular function
Evidence codes: IBA biological aspect of ancestor

Genes annotated directly (3):
- GLRB (glycine receptor beta): enables, IBA
- GLRA3 (glycine receptor alpha 3): enables, IBA
- GLRA1 (glycine receptor alpha 1): enables, IBA

Further genes annotated to more specific terms (26):
- CHRND (cholinergic receptor nicotinic delta subunit)
- CHRNE (cholinergic receptor nicotinic epsilon subunit)
- P2RX6 (purinergic receptor P2X 6)
- CHRNB3 (cholinergic receptor nicotinic beta 3 subunit)
- CHRNA1 (cholinergic receptor nicotinic alpha 1 subunit)
- CHRNA10 (cholinergic receptor nicotinic alpha 10 subunit)
- LOC112441549 (neuronal acetylcholine receptor subunit alpha-10)
- CHRNA7 (cholinergic receptor, nicotinic, alpha 7)
- CHRNA4 (cholinergic receptor nicotinic alpha 4 subunit)
- CHRNA9 (cholinergic receptor nicotinic alpha 9 subunit)
- CHRNB4 (cholinergic receptor nicotinic beta 4 subunit)
- CHRNA2 (cholinergic receptor nicotinic alpha 2 subunit)
- CHRNB1 (cholinergic receptor nicotinic beta 1 subunit)
- CHRNB2 (cholinergic receptor nicotinic beta 2 subunit)
- CHRNA3 (cholinergic receptor nicotinic alpha 3 subunit)
- GLRA4 (glycine receptor alpha 4)
- P2RX3 (purinergic receptor P2X 3)
- SLC17A7 (solute carrier family 17 member 7)
- CHRNA6 (cholinergic receptor nicotinic alpha 6 subunit)
- ITGAE (integrin subunit alpha E)
- P2RX1 (purinergic receptor P2X 1)
- P2RX2 (purinergic receptor P2X 2)
- P2RX7 (purinergic receptor P2X 7)
- CHRNG (cholinergic receptor nicotinic gamma subunit)
- P2RX4 (purinergic receptor P2X 4)
- CHRNA5 (cholinergic receptor nicotinic alpha 5 subunit)
